Organism: Homo sapiens
Source: Enrichr library Rare Diseases GeneRIF ARCHS4 Predictions
Set type: genes associated with a disease
Resource: https://www.ncbi.nlm.nih.gov/gene/about-generif

Genes (200):
RRBP1, FLNB, FNDC3B, PACS1, MVP, MRC2, PBX2, CTDSP2, ACTN1, NDST1, CDH5, HDLBP, TNFRSF1A, EHBP1L1, LRP10, CAPN2, CKAP4, SDF4, MGAT1, NFE2L1, NEK7, TPM4, INPPL1, ITGB1, CTDSP1,
SASH1, TRIOBP, HSPG2, COL18A1, SELENON, EFEMP1, ANKRD52, ESYT2, MICAL2, AHNAK, FLII, LRP1, PICALM, ISY1-RAB43, COL4A2, RAPGEF1, TRAM2, TMEM127, BLTP2, PVR, DNM2, MMP14, CDC42BPB, HEG1, FN1,
PARVA, SLC39A7, IL13RA1, VASP, ARAP1, MAPKAPK2, ACVRL1, CTNNA1, SEC61A1, PECAM1, DYSF, GALNT10, ADGRF5, MCAM, EVC, ARHGEF11, CRIM1, ZDHHC7, PXDN, LAMB1, SMTN, LOXL2, CTNND1, UTRN, TAOK2,
CDC50A, PCNX1, ERGIC1, LASP1, HDAC7, TIMP2, COL5A1, ACTN4, ZSWIM8, KIF13A, SH3BP5L, TEP1, KHNYN, PLOD1, ITGB5, MGAT4B, CHPF2, ENG, PALM2AKAP2, KIRREL1, MMRN2, EPAS1, ARHGAP31, TMBIM1, EHD4,
NUCB1, ECE1, SEPTIN9, ZC3H7B, RNF169, AFF4, HYAL2, VWF, LTBP2, NRP1, LMNA, CNOT12, TFE3, SUPT6H, CD93, PLXND1, EXT1, ABL1, ADAM9, SPTBN1, OSMR, MYOF, IGF2R, ROBO4, PLXNB2,
EFEMP2, AFAP1, LAMC1, APLP2, MAP3K3, TLN1, CD151, IL6ST, FLNA, MSN, SBNO2, TRIM8, TRIP12, SNX33, ATP2B4, UGGT1, BCL9L, MYH9, TIE1, CIC, ARAP3, SKI, MYO1C, TGOLN2, PNPLA6,
THBS1, FURIN, FOSL2, SNX18, ADGRA2, CAVIN1, WDR1, PXDC1, DOCK6, ERF, PTPRB, CLEC14A, GNAI2, SERPINH1, SHC1, ANO6, RRAS, MYO9B, IGFBP4, PXN, TBC1D2B, NIBAN2, JCAD, CLIC4, TRAPPC10,
TNS1, PHC2, ZDHHC5, MACF1, FSTL1, NID1, CPD, GASK1B, FBN1, SLC12A4, TTYH3, LAMP1, PIEZO1, LAMB2, EHD2, MPRIP, PPP1R18, TRIO, LAMA4, GNS, ITGA5, NOTCH2, SH3PXD2B, H6PD, TGFBR2

Gene set: Hereditary hemorrhagic telangiectasia
